Organism: Mus musculus
Source: CellMarker 2.0
Tissue: Lacrimal gland
Condition: normal

Marker genes (2):
- Runx1 (runt related transcription factor 1): experiment (PMID 23532528)
- Runx2 (runt related transcription factor 2): experiment (PMID 23532528)

Cell type: Epithelial progenitor cell, Lacrimal gland
Papers: Transcription factors Runx1 to 3 are expressed in the lacrimal gland epithelium and are involved in regulation of gland morphogenesis and regeneration. Investigative ophthalmology & visual science 2013 (PMID 23532528)
